signal sequence receptor activity
Dictyostelium discoideum, Gene Ontology annotations

Binding to a signal sequence, a short stretch of amino acids found in a protein that acts as a signal for its proper localization in the cell.

Identifier: GO:0005048
Parent terms: is a molecular_function
Child terms with annotated genes: peroxisome signal sequence receptor activity (2); endoplasmic reticulum signal sequence receptor activity (4); ER lumen protein retrieval receptor activity (1)
Aspect: molecular function
Evidence codes: IBA biological aspect of ancestor

Genes annotated directly (1):
- sec61a (SecY family protein): enables, IBA

Further genes annotated to more specific terms (7):
kdelr, pex5, pex7, srp14-1, srp14-2, srp54, srp68
